Organism: Homo sapiens
Source: Gene Ontology annotations
Aspect: biological process
Evidence codes: IDA direct assay; IEA electronic annotation; IMP mutant phenotype; ISS sequence or structural similarity

Genes annotated directly (10):
- ACKR5 (atypical chemokine receptor 5): involved in, IDA PMID:37554323
- MIR20A (microRNA 20a): involved in, IDA (has input CCL1; part of negative regulation of inflammatory response) PMID:28972028
- PADI2 (peptidyl arginine deiminase 2): involved in, IDA PMID:18645041
- ROBO1 (roundabout guidance receptor 1): involved in, IMP PMID:18829537
- SLIT2 (slit guidance ligand 2): involved in, IMP PMID:18829537; IEA
- RNF113A (ring finger protein 113A): involved in, IMP PMID:28978524
- SLIT3 (slit guidance ligand 3): involved in, IMP PMID:18829537; IEA
- CCL5 (C-C motif chemokine ligand 5): involved in, IEA
- SH2B3 (SH2B adaptor protein 3): involved in, ISS; IEA
- MIR101-1 (microRNA 101-1): involved in, IDA (part of negative regulation of vasculature development) PMID:27693460

GO term: negative regulation of chemokine-mediated signaling pathway
Any process that decreases the rate, frequency or extent of a chemokine-mediated signaling pathway.
Identifier: GO:0070100
Synonyms: negative regulation of chemokine-mediated signalling pathway
Parent terms: is a negative regulation of cytokine-mediated signaling pathway; is a negative regulation of G protein-coupled receptor signaling pathway; is a regulation of chemokine-mediated signaling pathway
Regulates: negatively regulates chemokine-mediated signaling pathway
